Gene list: Sphingolipidosis
Species: Homo sapiens
Database: Enrichr library Rare Diseases AutoRIF Gene Lists
Set type: genes associated with a disease
Resource: https://amp.pharm.mssm.edu/geneshot/

Genes (105):
ICAM1, CA1, CD1D, IL10, MAL, OGT, ACE, MSC, BCR, CCS, CTSA, NMS, CCL18, CHIT1, GFAP, CD14, GM2A, CCL2, GBA1, CD34, SMPD1, M6PR, MTOR, NPC1L1, CCL3,
BAX, NUCLEOLIN, RHO, RAB9A, IGF2R, PKLR, TNF, BECN1, C2, NPC1, CTH, CRP, NAGA, PKD2, FOS, APP, LAMP1, GAA, TAT, ASAH1, SCAP, GAL, CDK5, GLA, FAS,
CYP2D6, POLE, CA2, CTNS, SREBF1, SNCA, TERT, KIT, C3, BDNF, CD163, NPC2, ARSA, MALL, HEXA, PRKN, INS, CAST, VDR, CCL4, BORA, SUMF1, CASP3, TYR, MTX1,
RAN, ABR, LAMP2, C6, ABO, PSAP, CTSD, GBA2, GLB1, CD68, APOE, BAD, AGA, TG, EGFR, REN, MIP, POLL, HP, PTGS2, GALC, GAN, MBP, APOB, ABCA1,
CD4, EBP, HEXB, BPI, ACD
